GO term: striatal medium spiny neuron differentiation
Species: Gallus gallus
Database: Gene Ontology annotations
Description: The process in which a relatively unspecialized cell acquires specialized features of a medium spiny neuron residing in the striatum.
Identifier: GO:0021773
Synonyms: medium-sized spiny neuron differentiation; striatal MSN differentiation
Parent terms: is a forebrain neuron differentiation; is a GABAergic neuron differentiation; part of striatum development
Aspect: biological process
Evidence codes: IEA electronic annotation

Genes annotated directly (1):
- INHBA (inhibin beta A subunit): involved in, IEA
